# UTP binding (GO:0002134)

Organism: Homo sapiens
Source: miEAA, GO Annotations indirect mature

microRNAs (82):
hsa-miR-1-5p, hsa-miR-101-5p, hsa-miR-106a-5p, hsa-miR-106b-5p, hsa-miR-1227-3p, hsa-miR-142-5p, hsa-miR-17-5p, hsa-miR-181a-2-3p, hsa-miR-1827, hsa-miR-1910-3p, hsa-miR-20a-5p, hsa-miR-20b-5p, hsa-miR-2115-3p, hsa-miR-218-5p, hsa-miR-2467-3p, hsa-miR-25-5p, hsa-miR-298, hsa-miR-30c-5p, hsa-miR-3160-3p, hsa-miR-3609, hsa-miR-361-5p, hsa-miR-3612, hsa-miR-3622a-3p, hsa-miR-3622b-3p, hsa-miR-3664-3p,
hsa-miR-377-5p, hsa-miR-3929, hsa-miR-4252, hsa-miR-4257, hsa-miR-4307, hsa-miR-4433a-3p, hsa-miR-4478, hsa-miR-4487, hsa-miR-4494, hsa-miR-4497, hsa-miR-4537, hsa-miR-455-3p, hsa-miR-455-5p, hsa-miR-4649-3p, hsa-miR-4695-5p, hsa-miR-4720-3p, hsa-miR-4768-3p, hsa-miR-4796-3p, hsa-miR-4804-3p, hsa-miR-485-5p, hsa-miR-496, hsa-miR-499b-5p, hsa-miR-510-5p, hsa-miR-512-5p, hsa-miR-5186,
hsa-miR-5197-3p, hsa-miR-519d-3p, hsa-miR-526b-3p, hsa-miR-548ae-3p, hsa-miR-548ah-3p, hsa-miR-548ah-5p, hsa-miR-548aj-3p, hsa-miR-548am-3p, hsa-miR-548aq-3p, hsa-miR-548j-3p, hsa-miR-548x-3p, hsa-miR-550b-2-5p, hsa-miR-558, hsa-miR-5582-3p, hsa-miR-5590-3p, hsa-miR-5692a, hsa-miR-6086, hsa-miR-636, hsa-miR-6499-3p, hsa-miR-650, hsa-miR-6504-3p, hsa-miR-6511a-5p, hsa-miR-6516-5p, hsa-miR-658, hsa-miR-665,
hsa-miR-6765-3p, hsa-miR-6840-3p, hsa-miR-6884-5p, hsa-miR-7160-5p, hsa-miR-8075, hsa-miR-93-5p, hsa-miR-98-5p
